fear response
Bos taurus, Gene Ontology annotations

The response of an organism to a perceived external threat.

Identifier: GO:0042596
Synonyms: physiological fear response
Parent terms: is a multicellular organismal response to stress
Child terms with annotated genes: behavioral fear response (5)
Aspect: biological process
Evidence codes: IEA electronic annotation

Genes annotated directly (1):
- CRHR1 (corticotropin releasing hormone receptor 1): involved in, IEA

Further genes annotated to more specific terms (5):
DEAF1, A0AAA9SBU1, MAPK8IP2, F1MNY9, HTR1A
